Signature: Breast_Martens05_117genes
Species: Homo sapiens
Database: GeneSigDB
Description: SuppTable 1. List of analyzed genes.  The microarrays included 499 CpG sites from 117 genes.
Tissue: Breast
Study organism: Human
Platform: Custom Oligo Array
Source paper: PMID 15899800, TableS11

Genes (117):
ABCB1 AC002094.1 AGT AKR1B1 APAF1 APC APOC2 AR BCAR1 BCL2 BRCA1 BRCA2 CA9 CACNA1G CALCA CALM1 CALR CAV1 CCND1 CCND2 CD44 CDH1 CDH13 CDKN1B CDKN1C
CDKN2A CDKN2B CGA COX7A2L CSNK2B CTSB CTSD CTSL CYP2D6 CYP3A4 DAPK1 DIRAS3 DNMT1 EBAG9 EDNRB EGFR EGR4 ELK1 ERBB2 ESR1 ESR2 F12 FGF1 FGFR1 FKBP4
FOS GGT1 GP1BB GPR37 GRIN2D GSTP1 HIC1 HLA-F HOXA5 HSPA1A HSPB1 IGF1 ING4 KAT2B KLK2 KLK3 MAPKAPK5 MGMT MKI67 MLH1 MSMB MYC MYOD1 NAIP NCOA3
NDRG1 NFKB1 NPM1 PAX6 PGR PITX2 PLAU PLAUR PRKCD PSAT1 PTEN PTGS2 RARB RASSF1 RB1 REN RENBP S100A2 SDC4 SERPINE1 SFN STK11 STMN1 SYK TES
TFF1 TGFB3 TGFBR2 TGM4 THBS1 TIMP3 TK1 TK2 TMEFF2 TP53 TP73 TRIM16 TRIM25 TUSC3 VCAN VHL WT1
